GABRA1 (Homo sapiens): relations recorded in curated interaction databases

GABRA1 interacts with ATAD3A (BioGRID) [PMID 36030824]; ATAD3B (BioGRID) [PMID 36030824]; ATP1A1 (BioGRID) [PMID 36030824]; ATP2A2 (BioGRID) [PMID 36030824]; ATXN10 (BioGRID) [PMID 36030824]; C1QBP (BioGRID) [PMID 36030824]; C1orf35 (BioGRID) [PMID 36030824]; CAD (BioGRID) [PMID 36030824]; CAND1 (BioGRID) [PMID 36030824]; CANX (BioGRID) [PMID 26945068, 36030824]; CCT2 (BioGRID) [PMID 36030824]; CCT5 (BioGRID) [PMID 36030824]; CCT7 (BioGRID) [PMID 36030824]; CDH13 (IntAct) [PMID 33972691]; CLINT1 (BioGRID) [PMID 36030824]; CLTCL1 (BioGRID) [PMID 33961781]; COPA (BioGRID) [PMID 36030824]; COPG2 (BioGRID) [PMID 36030824]; CSE1L (BioGRID) [PMID 36030824]; DDOST (BioGRID) [PMID 36030824]; DDX23 (BioGRID) [PMID 36030824]; DDX50 (BioGRID) [PMID 36030824]; DNAJA1 (BioGRID) [PMID 36030824]; DNAJA2 (BioGRID) [PMID 36030824]; DNAJB11 (BioGRID) [PMID 36030824].
GABRA1 interacts with DPM1 (BioGRID) [PMID 36030824]; DRD4 (HPRD) [PMID 10050966]; ECD (BioGRID) [PMID 36030824]; EEF1A1 (BioGRID) [PMID 36030824]; EIF3H (BioGRID) [PMID 36030824]; EMD (BioGRID) [PMID 36030824]; ERLIN2 (BioGRID) [PMID 36030824]; FARSA (BioGRID) [PMID 36030824]; FLOT1 (BioGRID) [PMID 36030824]; GABBR1 (HPRD) [PMID 14966130]; GABRA2 (HPRD) [PMID 8175718, 10449790]; GABRA3 (HPRD) [PMID 8175718]; GABRA4 (HPRD) [PMID 8175718]; GABRA6 (HPRD) [PMID 8175718]; GABRB1 (HPRD) [PMID 10449790]; GABRB2 (IntAct/BioGRID/HPRD) [PMID 8175718, 10449790, 11278514, 14966130, 29950725, 36030824]; GABRB3 (IntAct/HPRD) [PMID 8175718, 12225856, 15198677, 30602789, 30602790]; GABRG1 (HPRD) [PMID 10449790]; GABRG2 (IntAct/BioGRID/HPRD) [PMID 10449790, 12225856, 14966130, 29950725, 30602789, 30602790 and 1 more]; GABRG3 (BioGRID/HPRD) [PMID 8175718, 11278514]; GABRQ (HPRD) [PMID 10449790]; GANAB (BioGRID) [PMID 36030824]; GCN1 (BioGRID) [PMID 36030824]; GNAI1 (BioGRID) [PMID 36030824]; HACD3 (BioGRID) [PMID 36030824].
GABRA1 interacts with HAX1 (BioGRID) [PMID 36030824]; HNRNPF (BioGRID) [PMID 36030824]; HOXA3 (BioGRID) [PMID 36030824]; HSP90AA1 (BioGRID) [PMID 36030824]; HSP90AB1 (BioGRID) [PMID 36030824]; HSP90B1 (BioGRID) [PMID 26945068, 36030824]; HSPA1A (BioGRID) [PMID 36030824]; HSPA1B (BioGRID) [PMID 36030824]; HSPA5 (BioGRID) [PMID 36030824]; HSPA6 (BioGRID) [PMID 36030824]; HSPA7 (BioGRID) [PMID 36030824]; HSPA8 (BioGRID) [PMID 36030824]; HSPD1 (BioGRID) [PMID 36030824]; HUWE1 (BioGRID) [PMID 36030824]; IMMT (BioGRID) [PMID 36030824]; IRS4 (BioGRID) [PMID 36030824]; KHSRP (BioGRID) [PMID 36030824]; KIF2A (BioGRID) [PMID 36030824]; KLHL22 (BioGRID) [PMID 36030824]; LDHB (BioGRID) [PMID 36030824]; LGALS3BP (BioGRID) [PMID 36030824]; LIMA1 (BioGRID) [PMID 36030824]; LMNB1 (BioGRID) [PMID 36030824]; LRCH2 (BioGRID) [PMID 36030824]; LTN1 (BioGRID) [PMID 36030824].
GABRA1 interacts with MAGED2 (BioGRID) [PMID 36030824]; MSH6 (BioGRID) [PMID 36030824]; MTDH (BioGRID) [PMID 36030824]; MYH9 (BioGRID) [PMID 36030824]; MYL12B (BioGRID) [PMID 36030824]; MYO5B (BioGRID) [PMID 36030824]; MYO5C (BioGRID) [PMID 36030824]; NDUFA10 (BioGRID) [PMID 36030824]; OS9 (BioGRID) [PMID 26945068]; P4HB (BioGRID) [PMID 36030824]; PCM1 (BioGRID) [PMID 36030824]; PGM3 (BioGRID) [PMID 36030824]; PHB2 (BioGRID) [PMID 36030824]; POLRMT (BioGRID) [PMID 36030824]; PPP1R9B (BioGRID) [PMID 36030824]; PPP3CA (HPRD) [PMID 12574411]; PRKCD (BioGRID/HPRD) [PMID 12091471]; PRKCG (BioGRID/HPRD) [PMID 12091471]; PRKDC (BioGRID) [PMID 36030824]; PRPF40A (BioGRID) [PMID 36030824]; PSMC4 (BioGRID) [PMID 36030824]; PSMC5 (BioGRID) [PMID 36030824]; RCN2 (BioGRID) [PMID 36030824]; RET (BioGRID) [PMID 36030824]; RFC3 (BioGRID) [PMID 36030824].
GABRA1 interacts with RPL19 (BioGRID) [PMID 36030824]; RPL27A (BioGRID) [PMID 36030824]; RPL35 (BioGRID) [PMID 36030824]; RPN1 (BioGRID) [PMID 36030824]; RPN2 (BioGRID) [PMID 36030824]; SEC16A (BioGRID) [PMID 36030824]; SEL1L (BioGRID) [PMID 36030824]; SERPINH1 (BioGRID) [PMID 36030824]; SLC25A1 (BioGRID) [PMID 36030824]; SLC25A10 (BioGRID) [PMID 36030824]; SLC25A13 (BioGRID) [PMID 36030824]; SLC25A3 (BioGRID) [PMID 36030824]; SLC25A4 (BioGRID) [PMID 36030824]; SLC25A5 (BioGRID) [PMID 36030824]; SLC25A6 (BioGRID) [PMID 36030824]; SLC39A7 (BioGRID) [PMID 36030824]; SMC4 (BioGRID) [PMID 36030824]; SNCA (BioGRID) [PMID 31686426]; SQSTM1 (BioGRID) [PMID 36030824]; SSR1 (BioGRID) [PMID 36030824]; SVIL (BioGRID) [PMID 36030824]; SYVN1 (BioGRID) [PMID 26945068]; TECR (BioGRID) [PMID 36030824]; TIMM50 (BioGRID) [PMID 36030824]; TRIM21 (BioGRID) [PMID 36030824].
GABRA1 interacts with TRMT1L (BioGRID) [PMID 36030824]; TUBA1A (BioGRID) [PMID 36030824]; TUBA1B (BioGRID) [PMID 36030824]; TUBA1C (BioGRID) [PMID 36030824]; TUBA4A (BioGRID) [PMID 36030824]; TUBA8 (BioGRID) [PMID 36030824]; TUBB (BioGRID) [PMID 36030824]; TUBB2B (BioGRID) [PMID 36030824]; TUBB3 (BioGRID) [PMID 36030824]; TUBB4A (BioGRID) [PMID 36030824]; TUBB4B (BioGRID) [PMID 36030824]; TUBB6 (BioGRID) [PMID 36030824]; UBA1 (BioGRID) [PMID 36030824]; UBE3C (BioGRID) [PMID 36030824]; UBQLN1 (BioGRID) [PMID 11528422]; UBR5 (BioGRID) [PMID 36030824]; UGGT1 (BioGRID) [PMID 36030824]; UNC45A (BioGRID) [PMID 36030824]; USP9X (BioGRID) [PMID 36030824]; VCP (BioGRID) [PMID 26945068]; XPO1 (BioGRID) [PMID 36030824]; YES1 (BioGRID) [PMID 36030824]; YTHDF2 (BioGRID) [PMID 36030824].
GABRA1 is in a complex with GABRB2 (IntAct/CORUM) [PMID 11992121, 14681455, 18790874, 27493204]; GABRB3 (IntAct) [PMID 14681455, 18563923, 18790874]; GABRD (CORUM) [PMID 27493204]; GABRG2 (IntAct/CORUM) [PMID 11992121, 14681455, 18563923, 18790874, 27493204].